Organism: Homo sapiens
Source: Harmonizome dataset GO Biological Process Annotations 2025
Set type: biological process
Association: gene-biological process associations from curated gene annotations
Measurement: association by literature curation

Genes (8):
- NMD3 (NMD3 ribosome export adaptor)
- PINX1 (PIN2 (TERF1) interacting telomerase inhibitor 1)
- GLUL (glutamate-ammonia ligase)
- BYSL (bystin like)
- TERT (telomerase reverse transcriptase)
- POLR1A (RNA polymerase I subunit A)
- MCRS1 (microspherule protein 1)
- NVL (nuclear VCP like)

Gene set: regulation of protein localization to nucleolus
Link: http://amigo.geneontology.org/amigo/term/GO:1904749
